GO term: cAMP response element binding
Species: Drosophila melanogaster
Database: Gene Ontology annotations
Description: Binding to a cyclic AMP response element (CRE), a short palindrome-containing sequence found in the promoters of genes whose expression is regulated in response to cyclic AMP.
Identifier: GO:0035497
Synonyms: cAMP-responsive element binding; CRE binding; cyclic AMP response element binding; cyclic-AMP response element binding; cyclic-AMP-responsive element binding
Parent terms: is a RNA polymerase II cis-regulatory region sequence-specific DNA binding
Aspect: molecular function
Evidence codes: IBA biological aspect of ancestor

Genes annotated directly (2):
- Atf-2 (Activating transcription factor-2): enables, IBA
- CrebA (Cyclic-AMP response element binding protein A): enables, IBA
